GO term: RNA topoisomerase activity
Species: Gallus gallus
Database: Gene Ontology annotations
Description: Catalysis of the transient cleavage and passage of individual RNA strands or double helices through one another, resulting a topological transformation in RNA.
Identifier: GO:0140226
Parent terms: is a nucleic acid conformation isomerase activity; is a catalytic activity, acting on RNA
Aspect: molecular function
Evidence codes: IEA electronic annotation

Genes annotated directly (1):
- TOP3B (topoisomerase (DNA) III beta): enables, IEA
